positive regulation of synaptic vesicle endocytosis
Sus scrofa, Gene Ontology annotations

Any process that activates or increases the frequency, rate or extent of synaptic vesicle endocytosis.

Identifier: GO:1900244
Synonyms: up regulation of synaptic vesicle endocytosis; up-regulation of synaptic vesicle endocytosis; upregulation of synaptic vesicle endocytosis
Parent terms: is a positive regulation of endocytosis; is a regulation of synaptic vesicle endocytosis; is a positive regulation of synaptic vesicle recycling
Regulates: positively regulates synaptic vesicle endocytosis
Aspect: biological process
Evidence codes: IEA electronic annotation

Genes annotated directly (1):
- NLGN1 (neuroligin 1): involved in, IEA
